Gene set: gnai3
Species: Homo sapiens
Database: Harmonizome dataset GeneRIF Biological Term Annotations
Description: guanine nucleotide binding protein (G protein), alpha inhibiting activity polypeptide 3. Guanine nucleotide-binding proteins (G proteins) are involved as modulators or transducers in various transmembrane signaling pathways. G proteins are composed of 3 units: alpha, beta and gamma. This gene encodes an alpha subunit and belongs to the G-alpha family. Mutation in this gene, resulting in a gly40-to-arg substitution, is associated with auriculocondylar syndrome, and shown to affect downstream targets in the G protein-coupled endothelin receptor pathway. [provided by RefSeq, Jun 2012] (NCBI Entrez Gene Database, 2773)
Set type: biological term
Association: gene-biological term associations from literature-supported statements describing functions of genes
Measurement: association by literature curation

Genes (2):
GNAI3, PLCB4
